Organism: Mus musculus
Source: Mouse Genome Informatics, Mammalian Phenotype annotations of single-gene genotypes

Genes whose perturbation gives this phenotype (3):
- Eppk1 (epiplakin 1): Eppk1<tm1Safu>/Eppk1<tm1Safu> PMID:16382146
- Dact2 (dishevelled-binding antagonist of beta-catenin 2): Dact2<tm1.1Xya>/Dact2<tm1.1Xya> PMID:18716284
- Adam9 (ADAM metallopeptidase domain 9): Adam9<tm1Bbl>/Adam9<tm1Bbl> PMID:20376065

Phenotype: increased keratinocyte migration
increased or faster movement of keratinocyes or their precursors to the appropriate location in the body
Identifier: MP:0012193
Parent terms: is a increased cell migration; is a abnormal keratinocyte migration
